Organism: Xenopus laevis
Source: Gene Ontology annotations
Aspect: molecular function
Evidence codes: IEA electronic annotation

Genes annotated directly: enables, IEA (5):
ehhadh.S, hadh.L, hadha.L, hadha.S, hsd17b10.L

GO term: (3S)-3-hydroxyacyl-CoA dehydrogenase (NAD+) activity
Catalysis of the reaction: a (3S)-3-hydroxyacyl-CoA + NAD+ = a 3-oxoacyl-CoA + NADH + H+.
Identifier: GO:0003857
Parent terms: is a oxidoreductase activity, acting on the CH-OH group of donors, NAD or NADP as acceptor
Child terms with annotated genes: long-chain (3S)-3-hydroxyacyl-CoA dehydrogenase (NAD+) activity (2)
